C9orf43 (Homo sapiens): relations recorded in curated interaction databases

C9orf43 interacts with ACTA2 (IntAct/BioGRID) [PMID 28514442, 33961781]; ACTBL2 (IntAct/BioGRID) [PMID 28514442, 33961781]; APP (BioGRID) [PMID 21244100, 21832049]; CFH (BioGRID) [PMID 34943047]; CFTR (IntAct) [PMID 35156780]; E2F1 (BIND) [PMID 12808131]; EZH2 (BioGRID) [PMID 27634302]; H1-5 (IntAct/BioGRID) [PMID 30021884]; MAX (BIND) [PMID 12808131]; MYC (BIND) [PMID 12808131]; PARP1 (IntAct/BioGRID) [PMID 30021884]; RABGAP1L (IntAct/BioGRID) [PMID 25814554]; TAF1 (BIND) [PMID 12808131].